# (-)-Catechin gallate

Organism: Homo sapiens
Source: DSigDB
Evidence: PubChem bioassay activity

Targets (1):
- PECR (peroxisomal trans-2-enoyl-CoA reductase)
